Organism: Arabidopsis thaliana
Source: Plant Cistrome DAP-seq (O'Malley et al. 2016)
Assay: DAP-seq on PCR-amplified, unmethylated leaf genomic DNA
Peaks: 345
Target rule: peak summit from 1,000 bp upstream to 200 bp downstream of the gene start

Genes with a peak near their start (103):
AMK2, AT1G20405, AT1G23880, AT1G26799, AT1G28630, AT1G30282, AT1G30440, AT1G30830, AT1G31175, AT1G33070, AT1G48912, AT1G49260, AT1G50080, AT1G52560, AT1G62150, AT1G62160, AT1G64370, AT1G67635, AT1G67720, AT1G68730, AT1G77830, AT1G77840, AT2G01010, AT2G01020, AT2G01021,
AT2G01023, AT2G07687, AT2G08986, AT2G10557, AT2G13623, AT2G16575, AT2G16586, AT2G18530, AT2G21230, AT2G26030, AT2G29995, AT2G37840, AT2G45290, AT3G10986, AT3G18350, AT3G41979, AT3G45243, AT3G63450, AT4G15075, AT4G16040, AT4G24600, AT4G25030, AT4G27930, AT4G29654, AT4G39195,
AT5G03180, AT5G04853, AT5G10340, AT5G22270, AT5G26360, AT5G38370, AT5G39920, AT5G47830, AT5G49370, AT5G49560, AT5G51080, AT5G53620, AT5G55340, AT5G56050, AT5G56070, AT5G57210, AT5G63930, ATXR6, BG_PPAP, CPUORF47, EBS5, ECA2, EDL1, emb1441, EMB175,
EMB3114, EXPB2, FH6, FTA, KCR2, MDP40, MES17, MGP, MLP31, MSBP1, NF-YA10, NF-YA2, NF-YB8, POLA2, PRA1.H, PRPL35, PUB15, QWRF2, RD26, RH8, RL1, SCAR2, SNF7.2, TPS4, TRM34,
UND, VPS2.2, WRKY59

Regulon: AT5G60130 binding targets
Family: ABI3VP1
Product: AP2/B3-like transcriptional factor family protein
GEO sample: GSM1925004
